Organism: Mus musculus
Source: Gene Ontology annotations
Aspect: biological process
Evidence codes: IEA electronic annotation; ISO sequence orthology; ISS sequence or structural similarity

Genes annotated directly (5):
- Ctnnb1 (catenin beta 1): involved in, ISS; IEA; ISO
- Ctnna1 (catenin alpha 1): involved in, IEA; ISO
- Jup (junction plakoglobin): involved in, IEA; ISO
- Brca1 (breast cancer 1, early onset): involved in, IEA; ISO
- Cdh1 (cadherin 1): involved in, ISO

GO term: cellular response to indole-3-methanol
Any process that results in a change in state or activity of a cell (in terms of movement, secretion, enzyme production, gene expression, etc.) as a result of an indole-3-methanol stimulus.
Identifier: GO:0071681
Synonyms: cellular response to indole-3-carbinol
Parent terms: is a response to indole-3-methanol; is a cellular response to alcohol; is a cellular response to nitrogen compound
